Organism: Homo sapiens
Source: MSigDB 2026.2.Hs, GO biological process

Members (17):
- ALDH6A1 (aldehyde dehydrogenase 6 family member A1)
- CAD (carbamoyl-phosphate synthetase 2, aspartate transcarbamylase, and dihydroorotase)
- CDA (cytidine deaminase)
- CMPK1 (cytidine/uridine monophosphate kinase 1)
- CPS1 (carbamoyl-phosphate synthase 1)
- CTPS1 (CTP synthase 1)
- CTPS2 (CTP synthase 2)
- DHFR (dihydrofolate reductase)
- DHFRP1 (dihydrofolate reductase pseudogene 1)
- DHODH (dihydroorotate dehydrogenase (quinone))
- DPYD (dihydropyrimidine dehydrogenase)
- DPYS (dihydropyrimidinase)
- MTOR (mechanistic target of rapamycin kinase)
- SHMT1 (serine hydroxymethyltransferase 1)
- TYMP (thymidine phosphorylase)
- TYMS (thymidylate synthetase)
- UMPS (uridine monophosphate synthetase)

Set: GOBP_PYRIMIDINE_NUCLEOBASE_METABOLIC_PROCESS
pyrimidine nucleobase metabolic process
Exact source: GO:0006206
